Synaptic term: neurotransmitter uptake
Species: Homo sapiens
Database: SynGO
GO term: GO:0001504

Annotated genes (6):
- SLC6A3 (solute carrier family 6 member 3): PMID 8628395 (intacttissue, generic, tmmtransport, knockout)
- SLC6A5 (solute carrier family 6 member 5): PMID 14622583 (intacttissue, cultneuron, patchclamp, tmmtransport, knockout)
- SLC1A7 (solute carrier family 1 member 7): PMID 9108121 (nonneuron, tmmtransport, overexpression)
- SLC1A6 (solute carrier family 1 member 6): PMID 7791878 (nonneuron, tmmtransport, overexpression); PMID 7791878 (nonneuron, tmmtransport, overexpression)
- SLC6A9 (solute carrier family 6 member 9): PMID 1618338 (intacttissue, cultneuron, patchclamp, tmmtransport, knockout)
- SLC6A11 (solute carrier family 6 member 11): PMID 8420981 (nonneuron, radioisotope, tmmtransport, overexpression)
